HES6 (hes family bHLH transcription factor 6)
Homo sapiens, ChEA3 tissue library, all tissues

Content: genes co-expressed with the factor in samples of this tissue

Co-expressed genes (300):
DLL3, RP11-90H3.1, PCBP4, DLL1, CKB, NEUROG1, PLAAT1, KLHDC8A, OLIG1, DPYSL4, SHD, GADD45G, MARCKSL1, NHLH1, CNIH2, INSM1, SOX8, RPS3P2, TSPAN11, RCOR2, NKAIN4, OLIG2, SSBP3, IGFBPL1, IGFBP2,
EZH2P1, BTBD17, RND2, RPL34, SMOC1, DDR1, FAM181B, CDKN1C, COX4I2, CDC42EP4, ZNF90P1, HERPUD2, CNTFR, CADM4, RGMA, RHBDL3, POU3F3, CSPG5, ATP6V1G2-DDX39B, GPSM1, ADGRG1, SLIT1, DISP3, SOX1, C1QL1,
ZSCAN18, NCAN, BCAN, CTA-963H5.5, APBA2, DDAH2, GPRIN1, RHOJ, TCF12, DCLK2, CHD7, EFS, ARVCF, MAP6, PODXL2, FEZF2, GDF1, NEUROD4, ELFN1, C14orf132, RGS16, RPL10AP6, TAGLN3, KCNQ2, APC2,
NR2F1, DPYSL5, RP11-8J23.1, ZNF428, KCNN1, DRAXIN, KIF19, PHF21B, GRIK4, MEX3A, DASS-23B5.1, MGAT5B, B4GALNT4, MYT1, GPC2, BCL7A, ZDHHC22, ARHGAP33, ABAT, RPL12P16, EMX1, NACAD, GAREM2, ELAVL3, TAFA5,
MEIS3, H3-3A, CBFA2T2, ZNF219, ELAVL4, PCDHGC3, SOX2, HRH3, SOX21, RCN2, SYT11, ZFTA, PTH2, NYAP1, ADCYAP1R1, METRN, DTX3, FXYD6, PCDHB2, LINGO1, CYTH2, CRMP1, CDC42P2, PMP2, PSD2,
CFAP298, ASCL1, FAM171A1, DMRTA2, DBX1, CERS1, PRDX2, OTP, DCC, ANKRD13B, WSCD1, TUBB3, C6orf52, HES5, BRSK2, BEND5, GTF2IP1, STMN3, CACNG7, FZD3, NLGN2, C6orf118, CTXN1, KIAA0408, DLK1,
SRRM4, CELF3, DPYSL3, GLCCI1, SPSB4, LRIG1, RP11-146N23.1, EPHB2, GNG4, TXNL4A, TIGD3, SPA17, GDI1, RP11-108K3.5, CPT1C, RFX4, RPS11, SBK1, RTL8C, EBF4, MAP2, TUBA1A, VANGL2, NOVA1, HSBP1,
KCNH2, MTSS2, GFAP, RP11-760D2.13, CACNG4, TTYH1, CHCHD6, MAGED4B, COLGALT2, GNG8, TUBB2B, RFX3, CELSR2, RPL17P25, MATCAP1, ZNF423, KCNJ10, SORCS2, FEZF1, XKR7, SEMA5B, SLC22A17, RP11-324J13.1, NCAM1, AC069154.4,
AC005086.2, AGPAT4, MAST1, LLGL1, ZNF358, GDAP1L1, VIPR2, ATOH8, DBN1, CHRNB4, COL20A1, SCD5, RPL6P2, KLHDC8B, MAPK8IP1, NRXN2, SKA2P1, CORO2B, ATCAY, NKAIN1, ASIC1, LRRN1, LRRC4B, ZIC1, CTNND2,
RP11-409C19.2, CASTOR3P, FAM171A2, RPL6, SLC35E2B, CRACD, TTYH2, MAGEF1, MYCL, PTOV1, RPS15AP38, CDH20, LEMD1, AC007365.4, SRGAP3, MAP2K6, CBX1, TP53I11, PRMT8, TCAF1, MACROH2A2, RERGL, AUTS2, LRP4, SEPTIN3,
SMARCA4, TFDP2, MAPK10, NICOL1, CENPV, NDUFB11, TLE1, CTD-2218G20.1, NARF, NIPSNAP1, SNN, PCDHB5, BAALC, RPL27AP8, NAT14, PTMS, ANO8, CLIP3, SAT2, AL132640.1, DMRTA1, ARNT2, ISLR2, LHX2, IGDCC3,
TBC1D16, LMO1, GRK4, OR9Q1, TMEM74B, ROBO1, CHRNA3, SALL1, ACVR2B, TCF3, KLHL25, UBE2E3, ENHO, BASP1, ETV1, PTPRS, PLPPR3, GPM6A, ATAT1, BNIP3P1, MLC1, CDK2AP1, LHFPL3, RPL37A, ST8SIA2
